monooxygenase activity
Dictyostelium discoideum, Gene Ontology annotations

Catalysis of the incorporation of one atom of molecular oxygen (O2) into the substrate and the reduction of the other atom of O2 to water.

Identifier: GO:0004497
Parent terms: is a oxidoreductase activity
Child terms with annotated genes: oxidoreductase activity, acting on single donors with incorporation of molecular oxygen, incorporation of one atom of oxygen (internal monooxygenases or internal mixed function oxidases) (1); oxidoreductase activity, acting on paired donors, with incorporation or reduction of molecular oxygen, NAD(P)H as one donor, and incorporation of one atom of oxygen (9); oxidoreductase activity, acting on paired donors, with incorporation or reduction of molecular oxygen, reduced flavin or flavoprotein as one donor, and incorporation of one atom of oxygen (29); oxidoreductase activity, acting on paired donors, with incorporation or reduction of molecular oxygen, reduced iron-sulfur protein as one donor, and incorporation of one atom of oxygen (1); oxidoreductase activity, acting on paired donors, with incorporation or reduction of molecular oxygen, reduced pteridine as one donor, and incorporation of one atom of oxygen (4); oxidoreductase activity, acting on paired donors, with incorporation or reduction of molecular oxygen, reduced ascorbate as one donor, and incorporation of one atom of oxygen (1); oxidoreductase activity, acting on paired donors, with incorporation or reduction of molecular oxygen, another compound as one donor, and incorporation of one atom of oxygen (4); deoxyhypusine monooxygenase activity (2); inositol oxygenase activity (1)
Aspect: molecular function
Evidence codes: IBA biological aspect of ancestor; IEA electronic annotation

Genes annotated directly (1):
- pah (phenylalanine 4-monooxygenase): enables, IEA; IBA

Genes annotated directly: enables, IEA (45):
coq7, CYP508A1-1, CYP508A1-2, CYP508A2-1, CYP508A2-2, CYP508A3-1, CYP508A3-2, CYP508A4, CYP508B1, CYP508C1, CYP508D1, CYP51, CYP513A1, CYP513A3, CYP513B1, CYP513C1, CYP513D1, CYP513E1, CYP513F1, CYP514A1, CYP514A2, CYP514A4, CYP515A1, CYP515B1, CYP516A1,
CYP516B1, CYP517A1, CYP517A2, CYP517A4, CYP518A1, CYP518B1, CYP519A1, CYP519B1, CYP519C1, CYP519D1, CYP519E1, CYP520A1, CYP520B1, CYP521A1, CYP522A1, CYP524A1, CYP525A1, CYP554A1, CYP555A1, CYP556A1

Genes annotated directly: enables, IBA (7):
- DDB_G0289931 (hypothetical protein)
- DDB_G0289779 (hypothetical protein)
- DDB_G0289927 (hypothetical protein)
- DDB_G0289605 (hypothetical protein)
- DDB_G0289925 (N,N-dimethylaniline,NADPH:oxygen oxidoreductase, N-oxide-forming)
- DDB_G0271660 (hypothetical protein)
- DDB_G0289929 (hypothetical protein)

Further genes annotated to more specific terms (15):
coq6, Ddaco, DDB_G0269788, DDB_G0269908, DDB_G0270946, DDB_G0275593, DDB_G0277137, DDB_G0279611, DDB_G0281443, DDB_G0282137, dohh-1, dohh-2, kmo, miox, sqle
